# FOXM1

Organism: Homo sapiens
Source: Harmonizome dataset MotifMap Predicted Transcription Factor Targets
Set type: transcription factor
Association: target gene-transcription factor associations predicted using known transcription factor binding site motifs
Measurement: association by computational motif search

forkhead box M1. The protein encoded by this gene is a transcriptional activator involved in cell proliferation. The encoded protein is phosphorylated in M phase and regulates the expression of several cell cycle genes, such as cyclin B1 and cyclin D1. Several transcript variants encoding different isoforms have been found for this gene. [provided by RefSeq, Jul 2011] (NCBI Entrez Gene Database, 2305)

Genes (1):
ELAVL4
